GO term: ethanol dehydrogenase (NAD+) activity
Species: Escherichia coli K-12
Database: Gene Ontology annotations
Description: Catalysis of the reaction: ethanol + NAD+ = acetaldehyde + NADH + H+.
Identifier: GO:0120542
Parent terms: is a alcohol dehydrogenase (NAD+) activity
Aspect: molecular function
Evidence codes: EXP inferred from experiment; IEA electronic annotation

Genes annotated directly (2):
- adhE (fused acetaldehyde-CoA dehydrogenase and Fe-dependent alcohol dehydrogenasealdehyde/alcohol dehydrogenase AdhE): enables, EXP PMID:10922373; EXP PMID:17280641; EXP PMID:2015910; IEA
- eutG (putative alcohol dehydrogenase EutG): enables, IEA
